Hoxd9 (homeobox D9)
Mus musculus, RegNetwork

Targets (3):
- Pbx3 (pre B cell leukemia homeobox 3)
- Polr2i (polymerase (RNA) II (DNA directed) polypeptide I)
- Zfp292 (zinc finger protein 292)
